Organism: Homo sapiens
Source: Harmonizome dataset NURSA Protein-Protein Interactions
Set type: interacting protein
Association: protein-protein associations by co-occurrence of proteins in complexes recovered using IP-MS
Measurement: protein complex by immuno-precipitation followed by mass spectrometry

Genes (3):
- CAPZA1 (capping actin protein of muscle Z-line subunit alpha 1)
- CAPZA2 (capping actin protein of muscle Z-line subunit alpha 2)
- CD2AP (CD2 associated protein)

Set: CAPZB
capping protein (actin filament) muscle Z-line, beta. This gene encodes the beta subunit of the barbed-end actin binding protein, which belongs to the F-actin capping protein family. The capping protein is a heterodimeric actin capping protein that blocks actin filament assembly and disassembly at the fast growing (barbed) filament ends and functions in regulating actin filament dynamics as well as in stabilizing actin filament lengths in muscle and nonmuscle cells. A pseudogene of this gene is located on the long arm of chromosome 2. Multiple alternatively spliced transcript variants encoding different isoforms have been found.[provided by RefSeq, Aug 2013] (NCBI Entrez Gene Database, 832)
Link: http://www.ncbi.nlm.nih.gov/gene/832
